Organism: Mus musculus
Source: Gene Ontology annotations
Aspect: biological process
Evidence codes: IMP mutant phenotype

Genes annotated directly (1):
- Rbpj (recombination signal binding protein for immunoglobulin kappa J region): involved in, IMP PMID:17336907

Further genes annotated to more specific terms (31):
Adam17 Adra2a Afap1l2 Agr2 Agt Antxr1 Ccdc88a Cnot9 Dgkd Esr1 Esr2 Fasl Fbxw7 Gper1 Hap1 Hip1 Hip1r Mmp9 Neu3 Pde6g Pde6h Plau Plaur Rala Ralb
Rtn4 Sack1b Shkbp1 Sos1 Spry2 Tgfb1

GO term: positive regulation of ERBB signaling pathway
Any process that activates or increases the frequency, rate or extent of ERBB signaling pathway.
Identifier: GO:1901186
Synonyms: activation of EGF receptor family signaling pathway; activation of ErbB signaling; activation of ERBB signalling pathway; positive regulation of EGF receptor family signaling pathway; positive regulation of ErbB signaling; positive regulation of ERBB signalling pathway
Parent terms: is a positive regulation of signal transduction; is a regulation of ERBB signaling pathway
Regulates: positively regulates ERBB signaling pathway
Child terms with annotated genes: positive regulation of epidermal growth factor receptor signaling pathway (30); positive regulation of ERBB3 signaling pathway (1)
